Organism: Homo sapiens
Source: Harmonizome dataset GAD Gene-Disease Associations
Set type: disease
Association: gene-disease associations curated from genetic association studies
Measurement: genetic association by data aggregation from genome-wide association and other genetic association studies

Genes (28):
ACE, ADRB2, ADRB3, AGTR1, APOE, CXCL8, EPHX1, GC, GSTM1, GSTP1, HMOX1, IL10, IL11, IL13, IL4, MMP1, MMP9, MTHFR, NAT2, NOS3, SERPINA1, SERPINA3, SERPINE1, SFTPB, SLC6A4,
TIMP2, TNF, TP53

Gene list: chronic obstructive pulmonary disease/copd
disease cluster belonging to disease group immune (Genetic Association Database)
